# regulation of vasculature development (GO:1901342)

Organism: Homo sapiens
Source: miEAA, GO Annotations mature

microRNAs (1):
hsa-miR-223-3p
